Organism: Homo sapiens
Source: miEAA, miRTarBase mature

microRNAs (7):
hsa-miR-4482-3p, hsa-miR-93-5p, hsa-miR-7159-3p, hsa-miR-423-3p, hsa-miR-99a-5p, hsa-miR-21-5p, hsa-miR-138-2-3p

microRNA set: DDX46
